# protein-containing complex destabilizing activity

Organism: Canis lupus familiaris
Source: Gene Ontology annotations
Aspect: molecular function
Evidence codes: IBA biological aspect of ancestor; IEA electronic annotation

A molecular function that involves direct binding to one of the subunits of a protein-containing complex and promoting the dissociation of one or many subunits. This often happens by changing the conformation of the protein being bound, which decreases its affinity for the rest of the complex.

Genes annotated directly (4):
- FIGNL1 (fidgetin like 1): enables, IEA
- MPO (myeloperoxidase): enables, IEA
- NOTUM (notum, palmitoleoyl-protein carboxylesterase): enables, IBA; IEA
- PCSK1N (proprotein convertase subtilisin/kexin type 1 inhibitor): enables, IEA

Further genes annotated to more specific terms (7):
- KATNA1 (katanin catalytic subunit A1)
- VPS4A (vacuolar protein sorting 4 homolog A)
- CLPB (ClpB family mitochondrial disaggregase)
- SPAST (spastin)
- KATNAL2 (katanin catalytic subunit A1 like 2)
- FIGN (fidgetin, microtubule severing factor)
- KATNAL1 (katanin catalytic subunit A1 like 1)

Identifier: GO:0140776
Parent terms: is a molecular_function
Child terms with annotated genes: ATP-dependent protein disaggregase activity (2); microtubule destabilizing activity (6)
